# MK-0249

Organism: Homo sapiens
Source: DGIdb

Targets (4):
- HRH1 (histamine receptor H1): inhibitor; GuideToPharmacology
- HRH2 (histamine receptor H2): inhibitor; GuideToPharmacology
- HRH3 (histamine receptor H3): agonist, inhibitor, inverse agonist; ChEMBL, GuideToPharmacology
- HRH4 (histamine receptor H4): inhibitor; GuideToPharmacology
